Organism: Homo sapiens
Source: ChEA3 tissue library, circulatory
Content: genes co-expressed with the factor in samples of this tissue

Co-expressed genes (300):
KCNT1, CEACAM8, TLR10, SLC5A5, RP11-617J18.1, ADAM29, DDX25, CA6, CNR2, MEFV, ELAVL3, SOCS2, LDLRAD1, SPATA17, RP11-15G8.1, SENP7, EIF3EP2, VDAC1P8, PCDHB1, FFAR2, G6PC2, THRB, ZNF284, LILRA5, SLC36A2,
PSPN, SCYL3, SLC17A8, MINAR2, SLC25A45, PEAK3, UBE2L5, MSR1, DCAF4L1, RP11-480I12.9, AC002429.5, CIROZ, RIC8B, CHST5, KCNH6, LLNLF-187D8.1, ZSCAN4, IQCN, TTPA, MARVELD3, UBTFL11, CRIPT, PAN3, MTHFD2P1, EYA1,
GGT6, RIPPLY3, ADD2, OPRK1, RP11-484L7.1, TPM4P1, KLRK1, CPEB1, AC013474.4, AMER3, C1orf167, CICP27, AC000367.1, PPIL6, TRIM72, LRRC4C, MIX23, ZNF268, OR51E2, CCNB3P1, KCNG4, RP11-492D6.3, ZNF688, PER2, CNEP1R1,
SYT12, SLC3A1, MYL10, GRM3, LCMT2, RP11-629F19.1, DPP6, CDHR4, CLEC3A, LYPD4, MARCHF6, KB-1980E6.2, GAN, MYO3B, RP1-296G17.3, MS4A10, RP13-93L13.2, OR9Q1, TBR1, METTL16, NMD3, RPSAP36, AC004386.4, PLD5, BCL2L14,
KAT7, BCORP1, RP11-154D6.2, PAQR8, CFAP251, CRB1, SLC15A1, TTC22, AC091493.1, Z97634.3, CYP1A2, CTB-159G17.3, RP11-401N16.2, IBA57, HOMER2, STAC2, TCF24, RP11-209M4.1, SRARP, RP5-928E24.4, ARHGEF26, RP11-113I24.1, BCDIN3D, FCRL2, AC013470.8,
CACNA1E, EFCAB11, SENP5, HTATSF1P1, ABHD1, KLK11, IFNL3P1, PHACTR3, PDZD7, KLHL35, FAM186A, ZNF280B, RP11-613H2.2, MOGAT3, ARHGAP44, GPR35, ARX, SLITRK2, KLHDC7A, CDKL1, ASIC2, PATJ, CTC-479C5.12, GJD2, DCLRE1C,
ANKS1B, RAP2C, SIX3, ST8SIA1, ZNF99, PXYLP1, IGHVII-31-1, OR5H8, RP1-81D8.6, LIN52, HMGN2P17, SEZ6, CNOT7, FGF8, ABC7-42418200C9.1, DCD, UNGP1, NEK8, POU2F3, AC073135.4, EEF1A1P31, DUXAP7, KRT17P6, SLC25A48, TEDDM1,
NLRP8, PLAG1, RAD52, METTL2A, AC073055.2, APOOL, PCNX2, TAT, CTSW, PNPLA1, VWA5B1, RNF157, AC016694.2, AC069157.1, AC105443.2, AC138517.5, AE000659.41, HNRNPDLP3, IGHV3-79, IGHVII-43-1D, KRTAP19-9P, RABEPKP1, ROBO2P1, RP1-203C2.2, RP11-294C11.9,
RP11-355I22.8, RP11-402P6.2, RP11-554D14.3, RP11-989E6.1, RPS26P24, VDAC1P9, CELF5, AC068135.1, DLGAP5P1, GEMIN8P3, KIR2DL5A, MRPS16P1, OR1AC1P, OR2AS1P, RP1-225L15.1, RPS19P6, TRAPPC2P10, TRBV5-2, FAM110D, RND2, RP11-503N18.5, CCDC158, RP5-1198O20.5, AC003045.1, AC006133.3,
AC012497.2, AC073987.2, BPY2, BPY2B, BPY2C, CA5AP1, CTB-14A14.1, CTD-2526A2.6, DEFB128, DUSP21, GPM6BP3, GSTA6P, IGLVV-66, LRRC34P1, MARK2P12, MED15P4, MTCO2P25, MTND4LP10, MTND4P18, OR2AH1P, OR2T27, OR4A2P, OR4G4P, PIGPP4, RP1-32I10.11,
RP1-37N7.6, RP11-113D6.9, RP11-159K7.1, RP11-169E6.3, RP11-268P4.2, RP11-419C19.1, RP11-432M8.17, RP11-536P16.8, RP11-655G22.2, RP11-775E10.1, RP11-983G14.2, RP13-34L8.7, RPSAP34, TBC1D3P4, TP53TG3GP, TRIM60P15, TUBB4BP4, VN1R34P, WI2-88277B6.1, CTD-2369P2.10, PAQR7, RP11-687F6.4, GEMIN6, MIXL1, MACC1,
GPR157, CCDC170, BTN3A2, SLC35F1, ACVR2B, GSTO2, TMEM68, DLX6, ZNF462, CTD-2521M24.4, RP11-628J14.1, AARS1P1, ABC12-47043100G14.2, ABHD17AP7, AC003958.6, AC004062.2, AC004866.1, AC005040.3, AC005042.1, AC005176.1, AC005176.3, AC005178.1, AC005626.3, AC005741.2, AC005777.3

Transcription factor: NPAS3 (neuronal PAS domain protein 3)
